Organism: Homo sapiens
Source: Harmonizome dataset CCLE Cell Line Gene CNV Profiles
Set type: cell line
Association: gene-cell line associations by copy number variation of gene across cell lines
Measurement: copy number variation by microarray

High copy number (2079):
FCGR3B, FCGR2C, HSPA7, GPR52, SLC19A2, FCGR2B, CCDC181, BLZF1, GPR161, TIPRL, TBX19, ANKRD36BP1, SFT2D2, MIR557, LOC100505918, XCL2, XCL1, ATP1B1, RC3H1, SCAF8, MAS1, CLDN20, TAGAP, WTAP, TMEM242,
SOD2, MIR4466, SLC22A2, LPAL2, AIRN, IGF2R, LOC729603, SLC22A1, SLC22A3, DACT2, THBS2, AFDN-DT, LINC01558, SMOC2, MIR214, DNM3OS, MIR3120, MIR199A2, PIGC, C1orf105, SNORD47, SNORD44, SNORD81, SNORD80, ZBTB37,
GAS5, SNORD77, SNORD74, SNORD75, SNORD78, SNORD79, SNORD76, GAS5-AS1, SERPINC1, MRPS14, KIAA0040, CACYBP, TNN, NTMT2, MIR3119-1, MIR3119-2, F5, FIRRM, SCYL3, SELP, METTL18, SELE, SELL, MPC2, DCAF6,
STYXL2, MAEL, RCSD1, ILDR2, POGK, TADA1, GPA33, FMO9P, MPZL1, CAMTA1, C6orf118, PDE10A, WWOX, CAHM, DKFZp451B082, PACRG-AS1, QKI, ADCY10, FNDC1, NUF2, RGS4, METTL13, FCRLA, MIR556, FCRLB,
DUSP12, SPATA46, MIR4654, NOS1AP, OLFML2B, C1orf226, SH2D1B, SCARNA3, ACAT2, LOC100129518, MRPL18, PNLDC1, TCP1, SNORA29, SNORA20, LRRC52, LMX1A, RXRG, TMCO1, ALDH9A1, MGST3, LOC440700, ARID1B, MIR3658, FAM78B,
MIR921, PSMB1, PDCD2, TBP, UAP1, UHMK1, KLRC2, NME7, SYTL3, EZR, SNX9, SYNJ2, TULP4, DYNLT1, OSTCP1, LINC02901, GTF2H5, RSPH3, MIR3692, MIR3918, SYNJ2-IT1, SERAC1, GORAB, MIR1295A, MIR1295B,
FMO3, LINC01142, FMO2, FMO6P, FMO1, PLG, FMO4, TOP1P1, KLHL20, CENPL, SLC9C2, DARS2, SUCO, LOC100506023, PRDX6, FASLG, TNFSF18, TNFSF4, ANKRD45, LOC730159, MROH9, PRRX1, MYOC, PAPPA2, LINC00626,
TFB1M, LINC00602, LINC00473, PRR18, SFT2D1, TBXT, MPC1, LOC100289495, RPS6KA2-IT1, CEP43, MIR3939, MIR1913, LINC00242, C6orf120, DYNLT2, PHF10, LINC00574, RNASET2, ERMARD, WDR27, LOC154449, MIR4644, DLL1, FAM120B, TTLL2,
UNC93A, HGC6.3, KIF25, FRMD1, AFDN, GPR31, CCR6, CREG1, CD247, POU2F1, LOC400794, GTF3C6, RPF2, GSTM2P1, RFPL4B, TTC24, NAXE, GPATCH4, HAPLN2, IQGAP3, PACRG, SCARNA4, TSACC, PMF1, BGLAP,
PMF1-BGLAP, PAQR6, CCT3, CRABP2, POU5F1P4, VHLL, SMG5, GLMP, TMEM79, SNORA80E, RIT1, SYT11, RXFP4, SLC25A44, SEMA4A, KHDC4, RAB25, LAMTOR2, GON4L, MEX3A, PRRC2C, NES, BCAN, MSTO1, ASF1A,
MIR548B, MCM9, FAM184A, LOC285762, MAN1A1, BRD7P3, MARCKS, MROCKI, DNM3, ARHGEF2, SSR2, UBQLN4, OR6K6, OR6N2, OR6N1, OR6K2, MNDA, OR6K3, OR10Z1, OR6Y1, OR10X1, OR6P1, SPTA1, COP1, TNR,
OR10K2, OR10T2, OR10R2, OR10K1, CD1B, CD1E, MRPL24, METTL25B, ISG20L2, HDGF, SLC60A2, SLC16A10, REV3L, FAM229B, CCN6, TUBE1, LAMA4, OPRM1, FCRL1, CD5L, LOC646268, ETV3, CYCSP52, ETV3L, INSRR,
SH2D2A, MIR765, LRRC71, ARHGEF11, KIRREL1, NTRK1, PEAR1, WHRN, ATP6V1G1, TMEM268, TRAF3IP2-AS1, TRAF3IP2, FCRL2, FCRL3, FCRL4, FCRL5, PRCC, COL15A1, ALG2, SEC61B, TGFBR1, HDAC2, HS3ST5, GALNT12, ANKS6,
IPCEF1, CNKSR3, BOLL, MAP3K4, AGPAT4-IT1, AGPAT4, CD1C, CD1A, CD1D, TRIM14, NANS, VAMP4, AQP7P3, NOX3, LOC642929, DPT, KIFAP3, OR10J3, FCRL6, DUSP23, CFAP45, OR10J1, AIM2, CRP, VSIG8,
FCER1A, APCS, TAGLN2, OR10J5, IGSF9, SNHG28, SLAMF8, LINC01133, PYHIN1, CADM3-AS1, IFI16, ACKR1, CADM3, PEX19, KCNJ10, PIGM, DCAF8, PEA15, NHLH1, IGSF8, ATP1A2, KCNJ9, SLAMF9, CASQ1, MIR555,
NUS1, RPL31P11, GJA1, LOC100287632, MEF2D, MIR9-1HG, MIR9-1, RHBG, LMNA, TIAM2, ASH1L-AS1, IYD, HSF2, TNFSF8, RAB32, EPM2A, PLN, FBXO30, LOC100507557, SHPRH, CEP85L, LINC02880, ULBP3, PPP1R14C, RAET1E-AS1,
RAET1K, RAET1E, RAET1G, RAET1L, ULBP2, ULBP1, ASTN1, TBC1D2, CORO2A, KATNA1, NUP43, LOC100128176, LRP11, ZC3H12D, SUMO4, PPIL4, UST, BRINP1, PCMT1, DCPH1, ZBTB2, MYCT1, VIP, ZFP37, FBXO5,
MTRF1L, RGS17, RGS3, C9orf43, BSPRY, ZNF618, AKNA, MIR455, POLE3, ALAD, HDHD3, KIF12, AMBP, FYN, AKAP12, SNORA70C, TLR4, TRIM32, MTHFD1L, LOC100505478, TNC, ORM2, UCK2, CDKN2A-AS1, KCNT1,
LCN9, GLT6D1, SOHLH1, PPP1R26, PPP1R26-AS1, LCN1, OBP2A, CAMSAP1, PIERCE1, PAEP, LINC01502, MRPS2, SLAMF6, TCP10L3, DMRTA1, LINC01239, TMEFF1, CAVIN4, MSANTD3, MSANTD3-TMEFF1, TEX10, ADAM15, DCST1, EFNA4, EFNA3,
LOC100505666, TCP10L2, FRK, TPI1P3, COL10A1, HBS1L, CDKN2B, SUMO1P3, VANGL2, NCSTN, COPA, RUSC1-AS1, RUSC1, PKLR, FDPS, HCN3, PTPA, IER5L, SH3GLB2, DOLPP1, CRAT, MIGA2, TSPYL4, TSPYL1, DSE,
KPNA5, CALHM6, CALHM4, CALHM5, RWDD1, FAM162B, ZUP1, RSPH4A, TRAPPC3L, GPRC6A, RFX6, VGLL2, MIR4669, ROS1, SLC35F1, GOPC, DCBLD1, TOR1A, TOR1B, C9orf78, PTGES, FNBP1, TMEM38B, GPR107, CHRNB2,
ADAR, SHE, UBE2Q1, CDKN2A, TBC1D32, CDKN2B-AS1, IL6R, MTAP, PPP3R2, RNF20, SERINC1, TNFSF15, LTAP1, HAX1, TEK, AQP10, ATP8B2, CFAP141, UBAP2L, TPM3, MIR190B, REXO6P, ASH1L, ZBTB20, TAS2R30,
PALM2AKAP2, FKTN, TAL2, ELP1, CTNNAL1, ACTL7B, ACTL7A, MIR32, ABITRAM, LINC00474, TAB2, ERP44, NRARP, LRRC26, MIR3621, ANAPC2, RNF208, TMEM203, NDOR1, CIMIP2A, RNF224, SLC34A3, CYSRT1, TUBB4B, TPRN,
SSNA1, PGM5P2, SLC46A2, TMEM250, NACC2, RMND1, ENTR1, PMPCA, SNAPC4, LOC440896, DNLZ, CARD9, WDR31, PRPF4, RNF183, FKBP15, SLC31A2, SYNE1, EDF1, MAMDC4, PHPT1, ZNG1F, FOXD4L6, IFNK, C9orf72,
DELEC1, COL27A1, GINM1, FCN1, KIAA1958, CFAP126, MPZ, SDHC, LHX3, EPB41L4B, FRRS1L, TMEM245, SLAMF1, CD84, SLAMF7, ASTN2-AS1, FCER1G, ITLN2, TOMM40L, MIR5187, APOA2, ADAMTS4, NDUFS2, NR1I3, F11R,
LY9, NIT1, KLHDC9, B4GALT3, PFDN2, UFC1, ARHGAP30, USF1, NECTIN4, DEDD, USP21, PPOX, TSTD1, ITLN1, C9orf163, INPP5E, SEC16A, STX17-AS1, STX17, UBAC1, TMEM181, ZNF462, HSDL2, KLF4, RAD23B,
SCAI, PPP6C, RABEPK, MIR181B2, MIR181A2, MIR181A2HG, MIR147A, LMX1B, GABBR2, CYLC2, CLK2, ENTREP3, SCAMP3, RPL7A, MYMK, ADAMTS13, SURF1, SURF2, SURF4, PMVK, MED22, SNORD36A, SNORD36C, SNORD36B, STKLD1,
SNORD24, REXO4, CACFD1, SLC2A6, FAM163B, ADAMTSL2, CKS1B, LENEP, MIR4258, PYGO2, PBXIP1, SHC1, FLAD1, ZBTB7B, DBH, DCST2, GOLGA1, OLFML2A, FAM225B, NT5DC1, FAM225A, SPRR2G, SPRR2C, LORICRIN, LELP1,
PRR9, SLC15A5, SPRR4, SPRR1A, SMC2, NUP188, LINC00963, C9orf50, NTMT1, ASB6, DOLK, SPOUT1, TBC1D13, ENDOG, PHYHD1, LRRC8A, SET, PKN3, NR6A1, AK1, MIR4672, ST6GALNAC6, ZER1, ZDHHC12, LOC100506100,
SPTAN1, MIR219A2, MIR219B, CERCAM, URM1, SLC27A4, ODF2, GLE1, DYNC2I2, GTF3C5, GFI1B, LINC02913, TSC1, BRD3OS, BRD3, RNU6ATAC, C8G, LCN12, FBXW5, LCNL1, CLIC3, PTGDS, PAXX, MIR4479, BAAT,
ZNF189, MRPL50, ALDOB, PRDM12, PGAP4, EXOSC2, OLFM1, TRAF2, FCN2, MIR3689D2, MIR3689D1, MIR3689C, MIR3689B, MIR3689A, MIR3689F, MIR3689E, L3MBTL3, KIAA0408, MTCL3, PRRX2, ASS1, NCS1, LOC100272217, ELAVL2, EQTN,
TAAR1, TAAR2, TAAR3P, COQ4, TRUB2, TDRD10, KCNN3, PLPPR1, ADM5, MIR5088, IRF3, CPT1C, GRIN3A, CLVS2, FABP7, SMPDL3A, PLAA, SCAF1, SPRR3, SPRR1B, LRRC19, IFT74, S100A7P3, S100A7, S100A7A,
S100A6, RPS27, DENND4B, SLC39A1, RAB13, JTB, CRTC2, CREB3L4, SLC27A3, GATAD2B, ADAT2, ILF2, NPR1, CHTOP, S100A13, S100A14, S100A16, S100A1, SNAPIN, SMLR1, EPB41L2, AKAP7, LINC01013, ARG1, CCN2,
CTAGE9, MED23, OR2A4, ENPP3, S100A5, HSPA6, B4GALT1, PSMB7, LOC100129034, APTX, GRM1, SMU1, DNAJA1, LCE6A, SMCP, IVL, LCE1B, LCE1A, LOC153910, HIVEP2, LCE1C, NEK6, FCGR3A, AJM1, MIR4292,
SUSD1, BBLN, LCN2, CIZ1, WDR5, PTPN3, FSD1L, TMEM244, INIP, PBX3, ANKRD20A4P, OR13C9, NIPSNAP3A, NIPSNAP3B, LOC286367, OR13D1, TXNDC8, CDC26, NMBR, TMEM215, TXN, CAAP1, LOC285740, HYMAI, C5,
PLAGL1, LTV1, SF3B5, STX11, PAPPA, ZC2HC1B, CCDC170, CD48, STPG3-AS1, STPG3, NELFB, SAMD5, TOR4A, SNX30, LOC401557, MAPKAP1, THEMIS, SLC31A1, MIR199B, MIR3154, DNM1, SWI5, GOLGA2, PCP4L1, INVS,
CD244, PRKN, OR13C3, OR13C8, OR13F1, OR13C4, ADGRD2, NR5A1, NRON, MVB12B, GTF3C4, SPACA9, TTC16, SH2D3C, TOR2A, CFAP157, PTRH1, MIR3911, ENG, FPGS, MIR2861, CDK9, MIR3960, SURF6, ARPC5L,
RPL35, WDR38, DPP7, GRIN1, SPRR2F, MAN1B1, RALGDS, ABO, OBP2B, GBGT1, PGLYRP3, PGLYRP4, ST6GALNAC4, PIP5KL1, CENPW, SARDH, VTA1, KYAT1, TAAR5, ADGRG6, ZBTB34, ZBTB43, C6orf58, FUBP3, ENTPD2,
MAN1B1-DT, LINC02908, FUT7, UAP1L1, NPDC1, ABCA2, SAPCD2, ECHDC1, RNF146, RSPO3, TMEM200A, SAMD3, RGS5, TRDN, HDDC2, RNF217-AS1, MIR4668, MOB3B, KATNBL1P6, ADGB, STXBP5, PRMT1, BCL2L12, PKIB, SASH1,
SPRR2D, SPRR2A, TAS2R42, MIR4673, TTF1, DDX31, BARHL1, PEX3, CFAP77, FUCA2, DNAJC25, DNAJC25-GNG10, GNG10, SHOC1, TAAR9, TAAR6, TAAR8, STX7, LCN8, NUP210L, INTS3, S100A4, S100A3, S100A2, ENPP1,
CCDC183, CCDC183-AS1, TMEM141, PTGES2-DT, PTGES2, RABL6, SLC25A25-AS1, LCN15, MIR876, FCGR2A, RPS6KA2, LINC01277, RPL12, SNORA65, ZNF79, LRSAM1, IFNE, ARHGAP18, MIR31, PHF19, TRAF1, CUTALP, PSMD5, FBXW2, LOC100288842,
RAB14, CNTRL, MIR3145, HEBP2, NHSL1, PBOV1, ARFGEF3, CDK5RAP2, MEGF9, NHSL1-AS1, PHACTR2, CCDC28A, NIBAN2, LOC100507462, ABRACL, REPS1, CITED2, LOC645434, HECA, LOC100132735, LATS1, LOC100506422, SNORA33, SNORD101, SNORD100,
RPS12, SLC18B1, IFNW1, IFNB1, IFNA4, IFNA7, IFNA21, IFNA14, TXLNB, IFNA17, IFNA5, LHX2, IFNA22P, EFNA1, DPM3, SLC50A1, KLHL9, IFNA6, IFNA2, IFNA13, IFNA8, IFNA1, NR4A3, HLA-DRB5, HSPA5,
LPAR1, MUSK, MED27, UCK1, RAPGEF1, AK8, STXBP1, TRMT11, LOC643623, HEY2, MIR92B, MUC1, THBS3, MTX1, VNN1, VNN2, VNN3P, TPD52L1, SPRR2B, SPRR2E, DPM2, LAMA2, PTPRK, MIR31HG, COL5A1,
UGCG, RNF217, TAS2R46, PLPP7, ATF6, STXBP5-AS1, TOPORS, TZMP1, RIGI, ACO1, ZDHHC14, LRRC37A5P, IFNA16, POMT1, SNORD62B, SNORD62A, PRRC2B, MRRF, PTGS1, OR1L1, OR1J4, OR1B1, OR1J2, OR1J1, OR1L8,
OR1L3, OR1Q1, OR1N2, OR1N1, OR1L4, S100A8, DIPK1B, SNHG7, LOC100128593, LCN6, SNORA17A, SNORA17B, LCN10, GGTA1P, EEIG1, NAIF1, SLC25A25, MIR873, DAB2IP, RBM18, LHX6, MIR4478, MORN5, SLC2A8, GARNL3,
SVEP1, ANGPTL2, ABCA1, GSN, STOM, ECT2L, HINT3, S100A9, TUSC1, HACD4, ATP1A4, PTBP3, TRIM46, KRTCAP2, PSG3, MIR601, CRB2, OR1L6, OR5C1, OR1K1, HLA-DRB1, SETX, NTNG2, GAPVD1, S100A12,
OR2K2, NDUFB6, IL20RA, NHEG1, SLC35D3, AIF1L, FAM78A, KANK1, QRFP, FIBCD1, RALGPS1, LAMC3, NDUFA8, TAF1L, MIR4465, OR13C5, ZNF483, RABGAP1, GPR21, STRBP, ZBTB26, MIR600HG, ZBTB6, MIR600, RC3H2,
SNORD90, PDCL, IFNA10, MIR4674, AGPAT2, EGFL7, MIR126, UTRN, TTLL11, ECPAS, TBPL1, TCF21, LINC01312, PPIAL4E, HLA-DRB6, RXRA, MIR3668, PERP, LINC00326, OR13C2, ZNF883, DKFZP434A062, GPSM1, QSOX2, MIR602,
EHMT1, ENTPD8, NSMF, NOXA1, IFNGR1, OLIG3, IL22RA2, LOC100130476, TNFAIP3, FOCAD, RPS6, PTGR1, ACER2, LCE4A, PLIN2, KPLCE, LCE2A, LCE2D, LCE3A, LCE2B, LCE2C, VAV2, LINC01242, GPX7, SLC2A12,
MIR491, MIR4474, LOC642366, LINC01010, KRT34, MIR4473, RRAGA, SCARNA8, MLLT3, HAUS6, TUBBP5, SHISAL2A, LCE1F, KPRP, DMRT2, SLC24A2, DMRT3, LCE5A, CRCT1, LCE3E, CRNN, ZMYND19, ARRDC1-AS1, ARRDC1, LCE3D,
SGK1, HMGA1P7, MAP7, BCLAF1, MTFR2, PDE7B, NUP214, ERVV-1, ABL1, DENND4C, COA7, ZYG11B, MOXD1, ORC1, PRPF38A, CC2D1B, DMRTA2, OSBPL9, RNF11, C1orf185, EPS15, SAXO1, ISL1, DMRT1, ALDH8A1,
MIR3662, CYP4A11, CYP4X1, DENND1A, PSG8, ESR1, DPH7, MRPL41, TRABD2B, FLG, FGF7P3, FLG2, VIRMA, ZYG11A, MAP3K5, ERVV-2, CDKN2C, MIR3152, MIR761, ZFYVE9, TUT4, NRDC, TTC39A, CYP4Z2P, CYP4B1,
CYP4A22, CYP4Z1, TXNDC12, BTF3L4, KTI12, RAB3B, FOXE3, FOXD2-AS1, FOXD2, CMPK1, KCNV2, PEX7, GBA1, PNPLA7, ECHDC2, PODN, SLC1A7, ADAMTSL1, CELP, TUSC7, DMRTB1, SLC25A3P1, TAL1, PDZK1IP1, LINC00853,
STIL, LCE1D, NBPF15, TEX38, EFCAB14-AS1, EFCAB14, FAAHP1, FAM157A, RPTN, TCHHL1, S100A11, TCHH, HRNR, NBPF14, ATPAF1, VLDLR, VLDLR-AS1, ELAVL4, GBA1LP, MAGOH, CZIB, CPT2, SCP2, PUM3, EYA4,
SH3GL2, FOXD4, ZNG1A, SKINT1L, SLC5A9, DOCK8-AS1, ZFP69B, SMAP2, TMEM69, HPDL, MUTYH, TOE1, KNCN, MKNK1-AS1, DMBX1, CNTLN, MKNK1, MOB3C, MMACHC, PRDX1, CCDC163, NASP, RPS15AP10, CCDC17, GPBP1L1,
NSUN4, FAAH, RABGAP1L, S100A10, NUP210P1, C2CD4D, THEM5, THEM4, LOC100132111, LINGO4, RORC, TDRKH, RIIAD1, OAZ3, MRPL9, AHI1, SPATA31A6, C3orf22, TXNRD3, CHST13, UROC1, ZXDC, CFAP100, H3C13, FCGR1A,
H2BC20P, MYB, CNTNAP3, MIR554, CGN, KLF15, TUFT1, LOC100507564, NDC1, BEND5, ZFP69, AHI1-DT, MIR198, CEL, FSTL1, UROD, HECTD3, ZSWIM5, MTMR11, SF3B4, LINC01144, TESK2, TMCO2, SMARCA2, ZMPSTE24,
ASTN2, COL9A2, AKR1A1, ALDH1L1-AS1, ALDH1L1, HYDIN, SLC41A3, TSPAN1, IGSF11-AS1, LURAP1, POMGNT1, UQCRH, LRRC41, RAD54L, CELF3, SNX27, KLHL27, GLIS3-AS1, LRP8, CDC42SE1, C1orf56, MLLT11, TIPE2, SEMA6C, LYSMD1,
GABPB2, ALDH1L1-AS2, LRRC58, NR1I2, GSK3B, GPR156, UPK1B, B4GALT4, SLC44A1, TTC39B, LOC389705, CER1, NBPF10, DIO1, IFT25, YIPF1, DMAC1, FAF1, MIR5087, RAB7A, OTUD7B, TYRP1, TMEM53, MIR5584, LINC00583,
POTEA, SETDB1, EIF2B3, NFIB, PSIP1, LOC100289650, CERS2, ANXA9, BNIPL, MINDY1, PRUNE1, TEX55, PPT1, CD86, NKAIN2, CHCHD6, SELENBP1, GINS4, GOLGA7, CACNA1B, ZIM3, DUXA, TNFAIP8L2-SCNM1, SCNM1, GLIS1,
GPAT4, SLC1A1, PLXNA1, PCNP, TRMT10C, CFAP91, COX17, POPDC2, PLA1A, ARHGAP31, ADPRH, CD80, TMEM39A, TIMMDC1, POGLUT1, TTC4, KIF2C, SNORD46, SNORD55, BEST4, SNORD38B, SNORD38A, RPS8, DYNLT4, BTBD19,
PLK3, PLEKHG1, PTCH2, LOC653712, CFAP92, ACAD9, GP9, LURAP1L, EFCC1, RAB43, CNBP, ABTB1, PODXL2, MCM2, TPRA1, SNAPC3, GJA8, FREM1, RHO, H1-8, EFCAB12, MBD4, GJA5, IFT122, CASR,
USP29, NDUFB4, SEC61A1, RABL3, HGD, GTF2E1, CCDC171, H2BC21, H2AC21, H2AC20, PSMB4, RNF220, PLEKHO1, LOC90246, TRH, VPS72, TMOD4, PSG10P, HSF2BP, ALG6, DLEU2L, POLQ, ITGB3BP, TMCC1-DT, LINC00882,
HCLS1, RFX3, RLF, ZBTB11-AS1, ZBTB11, RPL24, ILDR1, DTX3L, MIX23, WDR5B, FAM162A, CSTA, PGM1, LNP1, SLC35D1, MIR486-1, NKX6-3, DNAJB8-AS1, DNAJB8, GATA2, PSMD4, RFX5, ZNF687, PI4KB, PIP5K1A,
GLIS3, H1-10-AS1, HMCES, COPG1, H1-10, BNC2, FGF7P6, PARP14, MPDZ, PARP15, FOXD3, CCDC54, LINC00466, MROH7, MROH7-TTC4, ARMH1, CYB5R5, MRPL37, CDCP2, MIR4781, IL23R, SNORA7B, IL12RB2, RPL32P3, TMEM59,
LDLRAD1, GPHRB, ISY1, ISY1-RAB43, SERBP1, PDCL3P4, MGLL, PRPF3, C1orf54, ANP32E, CA14, APH1A, CIART, ZDHHC21, KLF17, SLC49A4, LOC100129550, PLXND1, CDC50CP, C1orf141, RUVBL1, CEP97, HJV, POGZ, DMAP1,
SV2A, BOLA1, ERI3, NXPE3, EEFSEC, INSL5, DYNLT5, COL8A1, RPN1, LINC01565, SLC15A2, EAF2, ARGFX, STXBP5L, PPIE, OXCT2, BMP8B, AQP7P1, CAP1, PARS2, MIER1, TOMM70, DNAI4, VPS45, MIR4422,
PARP9, KPNA1, CHRNB3, ACOT11, SEC22A, ARB2BP, ECM1, FALEC, LINC01235, IMPG2, PDIA5, PDZK1, HSPBAP1, TCEANC2, MIR634, MBOAT4, SENP7, LEPROTL1, EMB, SMIM19, SSBP3, GAP43, PDIA3P1, CHD1L, NFKBIZ,
LOC152225, LSAMP, KBTBD12, MRPS21, ACP6, BCL9, PARP8, CTSK, POLR3C, RBM8A, NUDT17, GNRHR2, TXNIP, MAST2, MIR3671, MIR101-1, HACD2, MYLK-AS1, MIR3117, ADCY5, TMCC1, RGPD4-DT, SEMA5B, PRKAA2, PLPP3,
FAM151A, RAVER2, ATG4C, DNAJC6, IQCB1, GOLGB1, EFCAB7, ANGPTL3, FBXO40, TRIT1, CTSS, ENSA, GOLPH3L, PTGER4P2-CDK2AP2P2, FAM27B, MFSD2A, LINC00547, HORMAD1, MCL1, ADAMTSL4, MIR4257, NIT2, LOC100507634, TMEM45A, AK4,
ALDH1B1, IGFBPL1, PPCS, VDAC3, ANKRD35, PIAS3, PEX11B, CD160, ANKRD18A, FAM201A, GPHRA, TTC22, ALCAM, CCDC24, B4GALT2, DPH2, ATP6V0B, IPO13, ARTN, TARS2, RPRD2, MIR4796, TACSTD2, MIR3921, OMA1,
PRKAB2, LINC00624, FMO5, ZPLD1, POLR3GL, ANKRD34A, LIX1L, C8B, USP24, MIR4794, SEC22B, MYLK, MED8, SLC6A9, MIR5095, HYI, PLAT, SZT2, TBC1D23, FYB2, AGBL4, CCDC14, ROPN1, DKK4, LEPROT,
DOCK7, USP1, GTPBP8, L1TD1, C1orf210, MYCL, KANK4, FAM95C, TOMM5, CACNG5, ZMYND12, ABI3BP, ITGA10, UMPS, SLC20A2, MYSM1, NFIA, MIR5002, HSD52, DUBR, CBLB, MIR5704, SGIP1, LOC728989, CACHD1,
C8A, MIR3134, PPIH, CCDC30, YBX1, ZNF691, LOC100129924, C1orf50, P3H1, CLDN19, SVBP, ERMAP, AP3M2, SLC2A1-DT, PDE4B, PTPRF, KDM4A-AS1, KDM4A, MUC13, SIDT1, MIR4446, SPICE1, POLB, CFAP44-AS1, CFAP44,
PIK3R4, COL6A6, RMP64, JUN, JUN-DT, CIP2A, KDM4C, TMEM125, TM2D1, NECTIN3, NECTIN3-AS1, ALG1L1P, FAM86JP, MIR4711, EXOSC3, CYP2J2, HOOK1, ANKRD20A1, C1orf87, RIMKLA, FRMPD1, BSND, TMEM61, MIR4426, PCSK9,
SHB, CMSS1, FILIP1L, ACKR4, ORM1, UBE2MP1, ASTE1, UBA5, NPHP3, NUDT16, LOC339874, NUDT16L2P, CDC20, ELOVL1, NEK11, RETNLB, TRAT1, NPHP3-AS1, DCAF10, FAM74A4, HYDIN2, ACAD11, FOXJ3, GUCA2A, GUCA2B,
OR5H14, OR5AC2, OR5H1, OR5H15, NPHP3-ACAD11, DRD3, GABRR3, ZNF80, QTRT2, ROR1, SLC25A51, DAB1, ZBED2, HHLA2, MYH15, PLCXD2, LINC00635, SLC2A1, LINC01205, DPPA4, ZBTB5, IFT57, NAA50, CD96, USF3,
EBNA1BP2, CFAP144, MIR567, C3orf52, GCSAM, OR5H6, CD200R1L, CD200R1, CFAP57, MIR548I1, TRMT10B, ITGB5, TAGLN3, ABHD10, TMPRSS7, CACNG4, TOPBP1, IKBKB, ATP6V1A, CDV3, BFSP2, DNAJC13, ANK1, FAM86HP, GRHPR,
EDN2, ACP3, PHLDB2, ATP2C1, MRPL3, SNORA58, SLC9C1, MPL, TIE1, OR5K1, GUCA1C, CLDND1, GPR15, OR5K2, CPOX, SLC35A5, MIR568, TIGIT, ARL6, ST3GAL6-AS1, KALRN, LINC00636, EBLN3P, DZIP3, ZDHHC23,
CCDC191, LINC00488, C3orf85, DPPA2, CNTNAP3B, CD47, BOC, COL6A5, OR5K4, BTLA, ZBTB20-AS1, OR5H2, CD200, CCDC80, LRRIQ3, OR5K3, RIOX2, CRYBG3, MIR4476, CACNG1, ST3GAL3, DHCR24, NRG1, RNF115, TF,
MIR5092, HEG1, SLC12A8, BBX, OSBPL11, ATG3, UBE2U, ZCCHC7, KAT6A, ST3GAL6, GRAMD1C, LCE1E, IGSF11, HIVEP3, SRPRB, JAK1, ZNF148, SNX4, FBXO10, DCBLD2, POLR1E, AQP7, ZNF611, ZNF600, MMP16,
ZNF83, C3orf36, LILRP2, RAB6B, RALYL, DCAF4L2, ALG1L2, MIR4540, ZNF137P, ZNF701, DOCK8, NLRP5, CIMAP2, AMOTL2, LEPR, KY, MIR4475, NCR1, NLRP7, ANAPC13, MIR4788, SLCO2A1, LILRB1, LILRB4, ZNF444,
CEP63, NLRP2, NFX1, AQP3

Low copy number (247):
SNORD115-4, TSBP1, SNORD115-6, UBE2Q2P16, FXYD2, SPARCL1, GRIA1, FXYD6-FXYD2, GPHN, MTSS1, ABCB5, WNK2, PSD2, PKMYT1, KREMEN2, PAQR4, GREP1, PRSS22, FLYWCH1, THOC6, LOC100128770, BICDL2, PRSS41, ELOB, FLYWCH2,
SRRM2, PRSS33, ZG16B, PRSS30P, MMP25, HCFC1R1, PRSS21, CLDN6, TNFRSF12A, CLDN9, ZNF215, ZNF205-AS1, DRD2, ZSCAN10, LANCL2, ZNF205, SNORD115-7, SNORD115-8, ZNF213, KRTAP10-7, HECW2, UBE2Q2P2, PP14571, MIR149, HDLBP,
RNPEPL1, RTP5, PDCD1, ATG4B, SEPTIN2, THAP4, BOK, LOC200772, STK25, MAB21L4, AGXT, ANO7, IL32, NEU4, PBX1, LSM2, HSPA1L, HSPA1A, LINC00921, SNORD115-12, SNORD115-9, ZNF75A, ZNF200, SNORD115-5, PRDM2,
TIGD7, SNORD115-10, OR1F2P, SNORD109A, ZNF263, SNORD109B, OR1F1, ZSCAN32, IFT38, MTRNR2L4, OR2C1, NLRC3, ZNF174, ZNF597, C16orf90, NAA60, DUSP28, PRR21, OR6B2, OR6B3, GAL3ST2, D2HGDH, GPR35, CAPN10, PPP1R7,
MTERF4, NDUFA10, MBD5, LINC00299, MEFV, SLX4, COPS9, GPC1, MIR4786, ING5, DTYMK, GOLGA6L4, LOC440300, GOLGA2P7, RNF114, ANKMY1, GALNT10, KIF1A, BOK-AS1, HIRIP3, DLGAP4, NCK2, CCT6A3P, DNASE1, OTOS,
AQP12A, AQP12B, FARP2, SNORA22, CCT6A2P, YWHAEP1, OR5P2, ZNF117, ERV3-1, ZNF273, ZNF680, LOC641746, ZNF107, GUSB, VKORC1L1, SNED1, LOC493754, LINC01005, TMEM248, SBDS, GTF2IRD1P1, RABGEF1, HAUS7, LINC00174, ZNF735,
ZNF736, PEX14, ASL, ZNF138, TRAP1, CRCP, GPR139, HS1BP3, SLC35E1, KCTD7, PASK, SNAI1, ZNF727, LOC642423, DOC2A, INO80E, LOC63930, INTS4P2, CREBBP, C10orf105, STAG3L4, PMS2P4, TAOK2, ZNF92, MYH11,
NDE1, LOC441242, LOC100287704, ZNF733P, MIR3914-1, MIR3914-2, LOC100128714, TPST1, MAG, ITPRIP, LILRA3, TSPAN9, TSPYL6, PRKCA, CALHM1, SNX29P2, SFMBT1, HAR1B, HAR1A, ADCY8, TSPEAR, ACYP2, BOLA2B, SLX1B, BOLA2,
LOC613038, SLX1A, LOC388242, SLX1B-SULT1A4, LOC606724, SLX1A-SULT1A3, SULT1A3, SULT1A4, KCNQ3, SMG1P2, ZNF679, GALNT17, MTARC2, MIR664B, SNORA36A, SNORA56, FLNA, DIP2C, ENTREP2, DKC1, MST1L, ADAD2, MIR3147, CDH23, GAB3,
KLKP1, KLK4, CALHM2, SDK1, MPP1, PITRM1, LOC440040, DEFB115, PDCD11, TRIM28, CYP4F12, TNFRSF19, PCDH9, APOD, ATP6V0E2, ZNF862, CHMP2A, PFKP, UBE2M, ATP6V0E2-AS1, NUDT1, MRM2

Gene set: NCIH1876
disease: carcinoma; classic small cell lung cancer (lung primary) (Cell Line Ontology, CLO_0008027)
